Organism: Candida tropicalis MYA-3404
Source: Gene Ontology annotations
Aspect: cellular component
Evidence codes: IEA electronic annotation

Genes annotated directly (1):
- SNF7 (ESCRT-III subunit protein): part of, IEA

GO term: ESCRT III complex
A complex with membrane scission activity that plays a major role in many processes where membranes are remodelled - including endosomal transport (vesicle budding), nuclear envelope organisation (membrane closure, mitotic bridge cleavage), and cytokinesis (abscission).
Identifier: GO:0000815
Parent terms: is a ESCRT complex; is a membrane protein complex; part of endosome membrane
